Curated Gene Ontology annotations of one organism
Evidence codes: ISS sequence or structural similarity

host cell cytoplasm (cellular component, GO:0030430)
- E4 (Protein E4): located in, ISS

host cell nucleus (cellular component, GO:0042025)
- E4: located in, ISS

Organism: Human papillomavirus type 2a
